Organism: Rattus norvegicus
Source: Alliance of Genome Resources disease annotations
Evidence codes: IEA electronic annotation

Associated genes (4):
- Cngb3 (cyclic nucleotide gated channel subunit beta 3): implicated via orthology, IEA based on CNGB3 (Hsa)
- Gnat2 (G protein subunit alpha transducin 2): implicated via orthology, IEA based on Gnat2 (Mmu), gnat2 (Dre)
- Cnga3 (cyclic nucleotide gated channel subunit alpha 3): implicated via orthology, IEA based on CNGA3 (Hsa)
- Pde6c (phosphodiesterase 6C): implicated via orthology, IEA based on Pde6c (Mmu)

Further genes annotated to more specific terms (3):
- Atf6 (activating transcription factor 6)
- Opn1mw (opsin 1, medium wave sensitive)
- Pde6h (phosphodiesterase 6H)

Disease: achromatopsia
A color blindness that is characterized by a congenital cone color vision disorder, the inability to perceive color and to achieve satisfactory visual acuity at high light levels has material basis in autosomal recessive inheritance.
Identifier: DOID:13911
Synonyms: ACHM; monochromatism
Parent terms: is a color blindness
Child terms with annotated genes: blue cone monochromacy (1); achromatopsia 6 (1); achromatopsia 2 (1); achromatopsia 3 (1); achromatopsia 7 (1); achromatopsia 4 (1)
